proteinase-activated receptor activity
Gallus gallus, Gene Ontology annotations

A G protein-coupled receptor activity that is activated by cleavage by a serine protease, exposing a tethered ligand corresponding to the new N-terminus, which binds to the receptor and activates it.

Identifier: GO:0001648
Synonyms: protease-activated receptor activity; proteinase activated receptor activity
Parent terms: is a G protein-coupled peptide receptor activity
Child terms with annotated genes: thrombin-activated receptor activity (5)
Aspect: molecular function
Evidence codes: IEA electronic annotation

Genes annotated directly (1):
- F2RL2 (coagulation factor II thrombin receptor like 2): enables, IEA

Further genes annotated to more specific terms (4):
F2RL1 F2RL3 LOC416197 P2RY8
